Organism: Homo sapiens
Source: Probes & Drugs

Targets (16):
- GABRA1 (gamma-aminobutyric acid type A receptor subunit alpha1): positive allosteric modulator; biochemical pActivity 8.55
- GABRA2 (gamma-aminobutyric acid type A receptor subunit alpha2): positive allosteric modulator; biochemical pActivity 8.55
- GABRA3 (gamma-aminobutyric acid type A receptor subunit alpha3): positive allosteric modulator; biochemical pActivity 8.55
- GABRA4 (gamma-aminobutyric acid type A receptor subunit alpha4): positive allosteric modulator; biochemical pActivity 8.55
- GABRA5 (gamma-aminobutyric acid type A receptor subunit alpha5): positive allosteric modulator; biochemical pActivity 8.55
- GABRA6 (gamma-aminobutyric acid type A receptor subunit alpha6): positive allosteric modulator; biochemical pActivity 8.55
- GABRB1 (gamma-aminobutyric acid type A receptor subunit beta1): positive allosteric modulator; biochemical pActivity 8.55
- GABRB2 (gamma-aminobutyric acid type A receptor subunit beta2): positive allosteric modulator; biochemical pActivity 8.55
- GABRB3 (gamma-aminobutyric acid type A receptor subunit beta3): positive allosteric modulator; biochemical pActivity 8.55
- GABRD (gamma-aminobutyric acid type A receptor subunit delta): positive allosteric modulator; biochemical pActivity 8.55
- GABRE (gamma-aminobutyric acid type A receptor subunit epsilon): positive allosteric modulator; biochemical pActivity 8.55
- GABRG1 (gamma-aminobutyric acid type A receptor subunit gamma1): positive allosteric modulator; biochemical pActivity 8.55
- GABRG2 (gamma-aminobutyric acid type A receptor subunit gamma2): positive allosteric modulator; biochemical pActivity 8.55
- GABRG3 (gamma-aminobutyric acid type A receptor subunit gamma3): positive allosteric modulator; biochemical pActivity 8.55
- GABRP (gamma-aminobutyric acid type A receptor subunit pi): positive allosteric modulator; biochemical pActivity 8.55
- GABRQ (gamma-aminobutyric acid type A receptor subunit theta): positive allosteric modulator; biochemical pActivity 8.55

Compound: DELORAZEPAM
